DNA ligase activity
Aspergillus nidulans FGSC A4, Gene Ontology annotations

Catalysis of the formation of a phosphodiester bond between the 3'-hydroxyl group at the end of one DNA chain and the 5'-phosphate group at the end of another. This reaction requires an energy source such as ATP or NAD+.

Identifier: GO:0003909
Parent terms: is a ligase activity, forming phosphoric ester bonds; is a catalytic activity, acting on DNA
Child terms with annotated genes: DNA ligase (ATP) activity (4)
Aspect: molecular function
Evidence codes: IEA electronic annotation

Genes annotated directly (3):
- ANIA_04883 (putative DNA ligase I): enables, IEA
- ANIA_06069 (DNA ligase (ATP) CDC9): enables, IEA
- lig4: enables, IEA

Further genes annotated to more specific terms (1):
- ANIA_08014 (ATP dependent DNA ligase domain protein)
